GO term: nucleosome binding
Species: Mus musculus
Database: Gene Ontology annotations
Description: Binding to a nucleosome, a complex comprised of DNA wound around a multisubunit core and associated proteins, which forms the primary packing unit of DNA into higher order structures.
Identifier: GO:0031491
Parent terms: is a chromatin binding; is a protein-containing complex binding
Child terms with annotated genes: nucleosomal DNA binding (20)
Aspect: molecular function
Evidence codes: IBA biological aspect of ancestor; IDA direct assay; IEA electronic annotation; ISO sequence orthology; ISS sequence or structural similarity; NAS non-traceable author statement

Genes annotated directly (13):
- Arid1a (AT-rich interaction domain 1A): contributes to, IDA PMID:23129809; IBA
- Smarca5 (SNF2 related chromatin remodeling ATPase 5): enables, IEA
- Ezh1 (enhancer of zeste 1 polycomb repressive complex 2 subunit): enables, ISO
- Hp1bp3 (heterochromatin protein 1, binding protein 3): enables, ISS; IBA; IEA; ISO
- Cgas (cyclic GMP-AMP synthase): enables, IDA PMID:32911480; IDA PMID:32911481; IDA PMID:32913000; IEA; 1 more
- Cfh (complement component factor h): enables, IDA PMID:25768663
- Rnf168 (ring finger protein 168): enables, IBA; ISO
- Pwwp3a (PWWP domain containing 3A, DNA repair factor): enables, ISS; IBA; IEA; ISO
- Noc2l (NOC2 like nucleolar associated transcriptional repressor): enables, ISO
- Rnf169 (ring finger protein 169): enables, ISS; IBA; IEA; ISO
- Glyr1 (glyoxylate reductase 1 homolog (Arabidopsis)): enables, IBA; ISO
- Cfdp1 (craniofacial development protein 1): enables, IDA PMID:38630655
- Smarca1 (SNF2 related chromatin remodeling ATPase 1): enables, IEA

Genes annotated directly: enables, IBA (5):
Znhit1, Supt6, Supt16, Actr6, Ssrp1

Genes annotated directly: enables, IEA; ISO (5):
- Mllt6 (myeloid/lymphoid or mixed-lineage leukemia; translocated to, 6)
- Rad51 (RAD51 recombinase)
- Rcc1 (regulator of chromosome condensation 1)
- Ezh2 (enhancer of zeste 2 polycomb repressive complex 2 subunit)
- H1f0 (H1.0 linker histone)

Genes annotated directly: enables, ISS; ISO (4):
L3mbtl1, Nap1l4, Parp1, Rnf4

Genes annotated directly: contributes to, IBA (4):
- Arid1b (AT-rich interaction domain 1B)
- Cabin1 (calcineurin binding protein 1)
- Eed (embryonic ectoderm development)
- Hira (histone cell cycle regulator)

Genes annotated directly: enables, ISS; IEA; ISO (7):
Sap30l Chd1l Dnttip1 Mllt10 Parp2 Sirt6 Mpo

Complexes and other annotated entities (1):
- PCAF histone acetylase complex: enables, NAS PMID:9674425

Further genes annotated to more specific terms (18):
H1f6, H2az1, Vrk1, Hmgn2, Hmga2, H1f3, Hmgn5, Hmgn1, H1f2, Macroh2a1, H1f8, H1f9, H1f5, Hmgn3, H1f1, H1f4, H1f10, Gm20379
